# WDR18

Organism: Homo sapiens
Source: miEAA, NPInter mature

microRNAs (28):
- hsa-miR-1277-3p
- hsa-miR-542-3p
- hsa-miR-1911-3p
- hsa-miR-597-5p
- hsa-miR-4267
- hsa-miR-510-5p
- hsa-miR-4319
- hsa-miR-769-3p
- hsa-miR-615-3p
- hsa-miR-372-3p
- hsa-miR-766-3p
- hsa-miR-1976
- hsa-miR-1262
- hsa-miR-125b-1-3p
- hsa-miR-647
- hsa-miR-505-3p
- hsa-miR-125a-3p
- hsa-miR-4281
- hsa-miR-520a-3p
- hsa-miR-552-3p
- hsa-miR-1324
- hsa-miR-1538
- hsa-miR-4324
- hsa-miR-591
- hsa-miR-93-3p
- hsa-miR-940
- hsa-miR-4313
- hsa-miR-143-3p
